dlx5
Homo sapiens, Harmonizome dataset GeneRIF Biological Term Annotations

distal-less homeobox 5. This gene encodes a member of a homeobox transcription factor gene family similiar to the Drosophila distal-less gene. The encoded protein may play a role in bone development and fracture healing. Mutation in this gene, which is located in a tail-to-tail configuration with another member of the family on the long arm of chromosome 7, may be associated with split-hand/split-foot malformation. [provided by RefSeq, Jul 2008] (NCBI Entrez Gene Database, 1749)

Set type: biological term
Association: gene-biological term associations from literature-supported statements describing functions of genes
Measurement: association by literature curation

Genes (18):
- AKT1 (AKT serine/threonine kinase 1)
- AKT2 (AKT serine/threonine kinase 2)
- BMP2 (bone morphogenetic protein 2)
- BMPR1B (bone morphogenetic protein receptor type 1B)
- CKAP4 (cytoskeleton associated protein 4)
- DLX2 (distal-less homeobox 2)
- DLX5 (distal-less homeobox 5)
- DLX6 (distal-less homeobox 6)
- DYNC1I1 (dynein cytoplasmic 1 intermediate chain 1)
- IBSP (integrin binding sialoprotein)
- IRS2 (insulin receptor substrate 2)
- MECP2 (methyl-CpG binding protein 2)
- MSX1 (msh homeobox 1)
- MSX2 (msh homeobox 2)
- MYC (MYC proto-oncogene, bHLH transcription factor)
- NR0B2 (nuclear receptor subfamily 0 group B member 2)
- RUNX2 (RUNX family transcription factor 2)
- SEM1 (SEM1 26S proteasome subunit)
